# TG003

Organism: Homo sapiens
Source: Probes & Drugs

Targets (30):
- KMT2A (lysine methyltransferase 2A): biochemical pActivity 4.5
- L3MBTL1 (L3MBTL histone methyl-lysine binding protein 1): biochemical pActivity 5.15
- BRD7 (bromodomain containing 7): biochemical pActivity 5.36
- CLK1 (CDC like kinase 1): inhibitor; biochemical pActivity 7.7; cellular pActivity 7.77
- MEN1 (menin 1): biochemical pActivity 4.5
- CSNK1G2 (casein kinase 1 gamma 2): biochemical pActivity 6.57
- MAP3K19 (mitogen-activated protein kinase kinase kinase 19): biochemical pActivity 6.54
- BLM (BLM RecQ like helicase): biochemical pActivity 8.49
- CLK2 (CDC like kinase 2): inhibitor; biochemical pActivity 7.37
- ALDH1A1 (aldehyde dehydrogenase 1 family member A1): biochemical pActivity 4.65
- CLK3 (CDC like kinase 3): biochemical pActivity 5.52
- PMP22 (peripheral myelin protein 22): biochemical pActivity 4.17
- DYRK1B (dual specificity tyrosine phosphorylation regulated kinase 1B): biochemical pActivity 6.89
- NFKB1 (nuclear factor kappa B subunit 1): biochemical pActivity 6.75
- THPO (thrombopoietin): biochemical pActivity 5.6
- HPGD (15-hydroxyprostaglandin dehydrogenase): biochemical pActivity 4.9
- NPSR1 (neuropeptide S receptor 1): biochemical pActivity 5.0
- PIM3 (Pim-3 proto-oncogene, serine/threonine kinase): biochemical pActivity 6.55
- HTT (huntingtin): biochemical pActivity 6.3
- CLK4 (CDC like kinase 4): biochemical pActivity 7.52
- LMNA (lamin A/C): biochemical pActivity 5.5
- MAPT (microtubule associated protein tau): biochemical pActivity 4.8
- BRD9 (bromodomain containing 9): biochemical pActivity 4.95
- CYP3A4 (cytochrome P450 family 3 subfamily A member 4): biochemical pActivity 4.6
- CSNK1D (casein kinase 1 delta): biochemical pActivity 6.82
- CSNK1G3 (casein kinase 1 gamma 3): biochemical pActivity 6.54
- PIM1 (Pim-1 proto-oncogene, serine/threonine kinase): biochemical pActivity 6.89
- CSNK1E (casein kinase 1 epsilon): biochemical pActivity 6.52
- HSD17B10 (hydroxysteroid 17-beta dehydrogenase 10): biochemical pActivity 4.5
- DYRK1A (dual specificity tyrosine phosphorylation regulated kinase 1A): biochemical pActivity 6.66; cellular pActivity 7.15
